Organism: Homo sapiens
Source: Harmonizome dataset Guide to Pharmacology Chemical Ligands of Receptors
Set type: ligand (chemical)
Association: receptor-ligand (chemical) associations by expert curation
Measurement: association by literature curation

Genes (20):
GABRA1, GABRA2, GABRA3, GABRA5, GABRB1, GABRB2, GABRB3, GABRD, GABRE, GABRG1, GABRG3, GABRP, GABRQ, GABRR1, GABRR2, GABRR3, GLRA1, GLRA2, GLRA3, GLRB

Gene set: picrotoxin
Link: http://www.guidetopharmacology.org/GRAC/LigandDisplayForward?ligandId=4051
